Disease: Gaucher disease due to saposin C deficiency
Species: Homo sapiens
Database: GenCC gene-disease validity submissions
Identifier: MONDO:0012517

Genes (1):
- PSAP (prosaposin): moderate (autosomal recessive, Ambry Genetics); definitive (autosomal recessive, ClinGen) PMID:2060627 PMID:12208132; strong (autosomal recessive, Genomics England PanelApp); strong (autosomal recessive, Labcorp Genetics (formerly Invitae)) PMID:15856305 PMID:17919309; 1 more
